Lower limb hyperreflexia
Homo sapiens, Human Phenotype Ontology gene annotations

Increased intensity of the a reflex in the leg.

Identifier: HP:0002395
Synonyms: Brisk lower extremity reflexes; Hyperreflexia in lower limbs; Hyperreflexia in the lower limbs; Increased deep tendon reflexes in the lower limbs; Leg hyperreflexia; Overactive lower leg reflex
Parent terms: is a Hyperreflexia
Child terms with annotated genes: Hyperactive patellar reflex (20); Hyperactive Achilles reflex (1)

Genes with this phenotype in their diseases (79):
- ABCC9 (ATP binding cassette subfamily C member 9): intellectual disability and myopathy syndrome (OMIM:619719, 4/6)
- AFG3L2 (AFG3 like matrix AAA peptidase subunit 2): spinocerebellar ataxia type 28 (OMIM:610246, 9/10); Spinocerebellar ataxia type 28 (ORPHA:101109, very frequent)
- ALDH18A1 (aldehyde dehydrogenase 18 family member A1): hereditary spastic paraplegia 9A (OMIM:601162, 16/16); ALDH18A1-related de Barsy syndrome (OMIM:219150, 4/4); Autosomal dominant spastic paraplegia type 9A (ORPHA:447753, very frequent); 1 more
- AMFR (autocrine motility factor receptor): spastic paraplegia 89, autosomal recessive (OMIM:620379, 20/20)
- APOE (apolipoprotein E): Alzheimer disease 3 (OMIM:607822)
- ATL1 (atlastin GTPase 1): Autosomal dominant spastic paraplegia type 3 (ORPHA:100984, very frequent)
- ATP13A2 (ATPase cation transporting 13A2): Kufor-Rakeb syndrome (ORPHA:306674, very frequent)
- CAPN1 (calpain 1): autosomal recessive spastic paraplegia type 76 (OMIM:616907, 9/9); Autosomal recessive spastic paraplegia type 76 (ORPHA:488594, very frequent)
- CLDN11 (claudin 11): leukodystrophy, hypomyelinating, 22 (OMIM:619328, 3/3)
- COQ4 (coenzyme Q4): Spastic Ataxia 10, Autosomal Recessive (OMIM:620666, 14/16)
- CYP2U1 (cytochrome P450 family 2 subfamily U member 1): hereditary spastic paraplegia 56 (OMIM:615030, 7/7); Autosomal recessive spastic paraplegia type 56 (ORPHA:320411, very frequent)
- DKK1 (dickkopf Wnt signaling pathway inhibitor 1): Arnold-Chiari malformation type I (ORPHA:268882, frequent)
- DLAT (dihydrolipoamide S-acetyltransferase): Pyruvate dehydrogenase E2 deficiency (ORPHA:79244, frequent)
- DPM1 (dolichyl-phosphate mannosyltransferase subunit 1, catalytic): congenital disorder of glycosylation type 1E (OMIM:608799)
- EBF3 (EBF transcription factor 3): Distal deletion 10q syndrome (ORPHA:96148, frequent)
- ERLIN1 (ER lipid raft associated 1): hereditary spastic paraplegia 62 (OMIM:615681, 6/7)
- FARS2 (phenylalanyl-tRNA synthetase 2, mitochondrial): hereditary spastic paraplegia 77 (OMIM:617046, 4/4); Autosomal recessive spastic paraplegia type 77 (ORPHA:466722, frequent)
- FTL (ferritin light chain): Neuroferritinopathy (ORPHA:157846, occasional)
- GCH1 (GTP cyclohydrolase 1): Autosomal dominant dopa-responsive dystonia (ORPHA:98808, frequent)
- GJB1 (gap junction protein beta 1): Charcot-Marie-Tooth disease X-linked dominant 1 (OMIM:302800, occasional); X-linked progressive cerebellar ataxia (ORPHA:1175, occasional)
- GLUL (glutamate-ammonia ligase): congenital brain dysgenesis due to glutamine synthetase deficiency (OMIM:610015, 1/1)
- HPDL (4-hydroxyphenylpyruvate dioxygenase like): spastic paraplegia 83, autosomal recessive (OMIM:619027, 5/5)
- IFRD1 (interferon related developmental regulator 1): Spinocerebellar ataxia type 18 (ORPHA:98771, frequent)
- IMPDH2 (inosine monophosphate dehydrogenase 2): Autosomal dominant dopa-responsive dystonia (ORPHA:98808, frequent)
- INPP4A (inositol polyphosphate-4-phosphatase type I A): neurodevelopmental disorder with growth impairment, quadriparesis, and poor or absent speech (OMIM:621354, 10/14)
- KDM5C (lysine demethylase 5C): intellectual developmental disorder, X-linked, syndromic, Claes-Jensen type (OMIM:300534)
- KIF1A (kinesin family member 1A): Autosomal spastic paraplegia type 30 (ORPHA:101010, very frequent); hereditary spastic paraplegia 30B (OMIM:620607, 14/14)
- KIF1C (kinesin family member 1C): Autosomal spastic paraplegia type 58 (ORPHA:397946, very frequent)
- KIF5A (kinesin family member 5A): Autosomal dominant spastic paraplegia type 10 (ORPHA:100991, very frequent)
- KLC4 (kinesin light chain 4): early-childhood-onset neurodegeneration with retinitis pigmentosa, sensorineural hearing loss, and demyelinating peripheral neuropathy (OMIM:621129, 1/1)
- KPNA3 (karyopherin subunit alpha 3): spastic paraplegia 88, autosomal dominant (OMIM:620106, 2/2)
- KY (kyphoscoliosis peptidase): Kyphoscoliosis-lateral tongue atrophy-hereditary spastic paraplegia syndrome (ORPHA:496689, frequent)
- LARGE1 (LARGE xylosyl- and glucuronyltransferase 1): muscular dystrophy-dystroglycanopathy type B6 (OMIM:608840, 1/1)
- LBR (lamin B receptor): Pelger-Huet anomaly (OMIM:169400, 1/1)
- LYRM4 (LYR motif containing 4): combined oxidative phosphorylation deficiency 19 (OMIM:615595, 1/2)
- MECP2 (methyl-CpG binding protein 2): X-linked intellectual disability-psychosis-macroorchidism syndrome (ORPHA:3077, frequent)
- MKS1 (MKS transition zone complex subunit 1): Joubert syndrome 28 (OMIM:617121, 1/2)
- MSL3 (MSL complex subunit 3): Basilicata-Akhtar syndrome (OMIM:301032, 8/16)
- MT-TE (mitochondrially encoded tRNA glutamic acid): Myopathy and diabetes mellitus (ORPHA:2596, frequent)
- MTRFR (mitochondrial translation release factor in rescue): Combined oxidative phosphorylation defect type 7 (ORPHA:254930, frequent)
- NIPA1 (NIPA magnesium transporter 1): Autosomal dominant spastic paraplegia type 6 (ORPHA:100988, very frequent)
- NOTCH3 (notch receptor 3): autosomal recessive cerebral arteriopathy with subcortical infarcts and leukoencephalopathy 1 (OMIM:621295, 2/2)
- NR4A2 (nuclear receptor subfamily 4 group A member 2): Autosomal dominant dopa-responsive dystonia (ORPHA:98808, frequent)
- OCA2 (OCA2 melanosomal transmembrane protein): Angelman syndrome due to maternal 15q11q13 deletion (ORPHA:98794, frequent)
- PDE8B (phosphodiesterase 8B): autosomal dominant striatal neurodegeneration type 1 (OMIM:609161)
- PLXNA1 (plexin A1): Dworschak-Punetha neurodevelopmental syndrome (OMIM:619955, 1/7)
- PSEN1 (presenilin 1): Alzheimer disease 3 (OMIM:607822)
- RAB3A (RAB3A, member RAS oncogene family): Spinocerebellar ataxia 52 (OMIM:621535, 5/8)
- RARS1 (arginyl-tRNA synthetase 1): leukodystrophy, hypomyelinating, 9 (OMIM:616140, 1/4)
- REEP1 (receptor accessory protein 1): Autosomal dominant spastic paraplegia type 31 (ORPHA:101011, frequent)
- REEP2 (receptor accessory protein 2): spastic paraplegia 72b, autosomal recessive (OMIM:620606, 4/4); hereditary spastic paraplegia 72 (OMIM:615625, 14/14)
- RTN2 (reticulon 2): hereditary spastic paraplegia 12 (OMIM:604805, 27/27)
- RUBCN (rubicon autophagy regulator): autosomal recessive spinocerebellar ataxia 15 (OMIM:615705, 3/5)
- SELENOI (selenoprotein I): Autosomal recessive complex spastic paraplegia due to Kennedy pathway dysfunction (ORPHA:506353, obligate)
- SLC33A1 (solute carrier family 33 member 1): hereditary spastic paraplegia 42 (OMIM:612539)
- SPG11 (SPG11 vesicle trafficking associated, spatacsin): hereditary spastic paraplegia 11 (OMIM:604360, 21/22)
- SPG7 (SPG7 matrix AAA peptidase subunit, paraplegin): Spastic paraplegia type 7 (ORPHA:99013, frequent); hereditary spastic paraplegia 7 (OMIM:607259, 3/3)
- SPTAN1 (spectrin alpha, non-erythrocytic 1): DEVELOPMENTAL DELAY WITH OR WITHOUT EPILEPSY (OMIM:620540, 1/21)
- ST3GAL5 (ST3 beta-galactoside alpha-2,3-sialyltransferase 5): GM3 synthase deficiency (OMIM:609056)
- SUMF1 (sulfatase modifying factor 1): mucosulfatidosis (OMIM:272200)
- SYNE1 (spectrin repeat containing nuclear envelope protein 1): autosomal recessive ataxia, Beauce type (OMIM:610743, 14/53)
- TAF1 (TATA-box binding protein associated factor 1): X-linked intellectual disability-global development delay-facial dysmorphism-sacral caudal remnant syndrome (ORPHA:480907, occasional)
- TH (tyrosine hydroxylase): Autosomal recessive dopa-responsive dystonia (ORPHA:101150, frequent)
- TMEM63C (transmembrane protein 63C): spastic paraplegia 87, autosomal recessive (OMIM:619966, 7/7)
- TNR (tenascin R): neurodevelopmental disorder, nonprogressive, with spasticity and transient opisthotonus (OMIM:619653, 10/12)
- TREX1 (three prime repair exonuclease 1): retinal vasculopathy with cerebral leukoencephalopathy and systemic manifestations (OMIM:192315)
- TRRAP (transformation/transcription domain associated protein): developmental delay with or without dysmorphic facies and autism (OMIM:618454, 5/24)
- TSPOAP1 (TSPO associated protein 1): Autosomal recessive dopa-responsive dystonia (ORPHA:101150, frequent)
- UBAP1 (ubiquitin associated protein 1): spastic paraplegia 80, autosomal dominant (OMIM:618418, 30/30)
- UBE3A (ubiquitin protein ligase E3A): Angelman syndrome due to maternal 15q11q13 deletion (ORPHA:98794, frequent); Angelman syndrome due to paternal uniparental disomy of chromosome 15 (ORPHA:98795, frequent); Angelman syndrome due to a point mutation (ORPHA:411511, frequent)
- UCHL1 (ubiquitin C-terminal hydrolase L1): spastic paraplegia 79A, autosomal dominant, with ataxia (OMIM:620221, 24/31)
- UFC1 (ubiquitin-fold modifier conjugating enzyme 1): neurodevelopmental disorder with spasticity and poor growth (OMIM:618076, 1/8)
- USP8 (ubiquitin specific peptidase 8): Autosomal recessive spastic paraplegia type 59 (ORPHA:401795, frequent)
- VCP (valosin containing protein): Spastic paraplegia-Paget disease of bone syndrome (ORPHA:329475, obligate)
- VLDLR (very low density lipoprotein receptor): cerebellar ataxia, impaired intellectual development, and dysequilibrium syndrome 1 (OMIM:224050, 4/4)
- VPS11 (VPS11 core subunit of CORVET and HOPS complexes): dystonia 32 (OMIM:619637, 1/1)
- WASHC5 (WASH complex subunit 5): hereditary spastic paraplegia 8 (OMIM:603563, 10/10)
- ZFYVE26 (zinc finger FYVE-type containing 26): Kjellin syndrome (ORPHA:100996, frequent)
- ZNF142 (zinc finger protein 142): neurodevelopmental disorder with impaired speech and hyperkinetic movements (OMIM:618425, 1/7)

Further genes annotated to more specific terms (17):
- SDHD (succinate dehydrogenase complex subunit D)
- HEXB (hexosaminidase subunit beta)
- COX4I1 (cytochrome c oxidase subunit 4I1)
- TUBA4A (tubulin alpha 4a)
- HARS1 (histidyl-tRNA synthetase 1)
- MTPAP (mitochondrial poly(A) polymerase)
- SDHAF1 (succinate dehydrogenase complex assembly factor 1)
- IBA57 (iron-sulfur cluster assembly factor IBA57)
- SIGMAR1 (sigma receptor chaperone 1)
- PGM3 (phosphoglucomutase 3)
- ARL6IP1 (ARL6 interacting reticulophagy regulator 1)
- NONO (non-POU domain containing octamer binding)
- ANO10 (anoctamin 10)
- SACS (sacsin molecular chaperone)
- SDHB (succinate dehydrogenase complex iron sulfur subunit B)
- SDHA (succinate dehydrogenase complex flavoprotein subunit A)
- PNPLA6 (patatin like domain 6, lysophospholipase)
